Jak-STAT signaling pathway
Homo sapiens, Enrichr library BioPlanet 2019

Set type: genes taking part in a curated pathway
Resource: https://tripod.nih.gov/bioplanet/

Genes (199):
SPRY4, SOS1, PIK3CB, IFNLR1, PIK3R2, CSF2RA, PTPMT1, STAM, PTPN1, IL24, IL12RB1, OSMR, IFNK, GRB2, PIK3R1, SOCS3, PTPN7, IFNAR2, IFNGR1, IL23R, SPRY3, IL10, IFNE, CSF2RB, BCL2L1,
PRLR, IL10RA, IFNAR1, IL5, IFNL1, CCND2, IL17B, PIK3CD, TPO, PTPRC, PTPN18, SOS2, IFNA21, PTPRS, PTPRN, PTPRE, LIF, PTPN3, LEP, IFNL3, IL26, IL11, AKT3, PTPRM, PTPN5,
CCND3, JAK2, PTPN12, PTPN21, IL5RA, IL13RA1, PIK3R5, GH1, CSF2, CBL, PTPN13, IL6, PIAS3, IL9R, PTPRJ, IL12A, SOCS7, PTPN2, PTP4A1, IL6R, IL11RA, STAT5A, IL20RB, PTPRT, IL9,
TSLP, IFNW1, JAK1, STAT5B, STAT6, IFNA8, IFNA16, IFNL2, IFNA7, CSF3, PTPRQ, MYC, IL12B, PTPRB, IL17C, PTPN22, CSH1, IL4, IFNA17, EP300, IL20RA, IL3, CNTFR, OSM, PTP4A3,
IL22RA2, TYK2, PIK3CA, CTF1, IL12RB2, PTPRA, IL21R, PTP4A2, CISH, PTPRU, IFNA6, IL6ST, IFNA1, PIAS1, LEPR, IL3RA, SOCS4, IL13RA2, AKT2, STAT2, PTPN14, SOCS1, GHR, PTPRH, CSF3R,
IRF9, MPL, CREBBP, IL22RA1, IFNA4, IL2RG, PTPRZ1, LIFR, JAK3, PTPRF, SPRED2, CBLB, IL17F, PTPN20, PTPN6, SOCS2, IL7R, IL20, IFNA14, PTPN4, CRLF2, IL2RA, IL2, PIAS4, GH2,
PTPRG, IL22, PTPRZ2, IL23A, IFNA13, PTPRR, STAT3, CLCF1, PIAS2, IL21, CBLC, PIM1, STAT4, IL15RA, CNTF, PTPRO, IL4R, PTPN11, IL7, IFNA5, IFNA10, STAM2, IFNGR2, IFNG, STAT1,
PTPRK, SPRED1, EPO, AKT1, CXCL8, PRL, IL15, SOCS5, IL2RB, SPRY1, PIK3CG, IL19, SOAT1, PTPN9, PIK3R3, IFNB1, CCND1, PTPRD, IL13, IL10RB, SPRY2, EPOR, IFNA2, PTPN23
